# TG(18:0/24:1(15Z)/20:3n6)

Organism: Homo sapiens
Source: Harmonizome dataset HMDB Metabolites of Enzymes
Set type: metabolite
Association: protein-metabolite associations by manual literature curation
Measurement: association by literature curation

Genes (34):
- APOA1 (apolipoprotein A1)
- APOA4 (apolipoprotein A4)
- APOA5 (apolipoprotein A5)
- APOB (apolipoprotein B)
- APOC3 (apolipoprotein C3)
- APOE (apolipoprotein E)
- CD36 (CD36 molecule (CD36 blood group))
- CEL (carboxyl ester lipase)
- CES1 (carboxylesterase 1)
- CETP (cholesteryl ester transfer protein)
- CPT1A (carnitine palmitoyltransferase 1A)
- CPT1B (carnitine palmitoyltransferase 1B)
- CPT2 (carnitine palmitoyltransferase 2)
- DGAT1 (diacylglycerol O-acyltransferase 1)
- DGAT2 (diacylglycerol O-acyltransferase 2)
- LIPA (lipase A, lysosomal acid type)
- LIPC (lipase C, hepatic type)
- LIPE (lipase E, hormone sensitive type)
- LIPF (lipase F, gastric type)
- LIPG (lipase G, endothelial type)
- LPL (lipoprotein lipase)
- MGLL (monoglyceride lipase)
- MOGAT1 (monoacylglycerol O-acyltransferase 1)
- MOGAT2 (monoacylglycerol O-acyltransferase 2)
- MOGAT3 (monoacylglycerol O-acyltransferase 3)
- MTTP (microsomal triglyceride transfer protein)
- P4HB (prolyl 4-hydroxylase subunit beta)
- PLB1 (phospholipase B1)
- PNLIP (pancreatic lipase)
- PNLIPRP1 (pancreatic lipase related protein 1)
- PNLIPRP2 (pancreatic lipase related protein 2 (gene/pseudogene))
- PNPLA3 (patatin like domain 3, 1-acylglycerol-3-phosphate O-acyltransferase)
- PNPLA4 (patatin like domain 4, phospholipase and triacylglycerol lipase)
- SLC27A1 (solute carrier family 27 member 1)

Link: http://www.hmdb.ca/metabolites/HMDB45061
